microRNA set: positive regulation of protein secretion
Species: Homo sapiens
Database: miEAA, miRPathDB GO Biological process mature

microRNAs (15):
- hsa-miR-1-3p
- hsa-miR-135a-5p
- hsa-miR-223-3p
- hsa-miR-146a-5p
- hsa-miR-200a-3p
- hsa-miR-22-3p
- hsa-miR-145-5p
- hsa-miR-574-3p
- hsa-miR-205-5p
- hsa-miR-125a-5p
- hsa-miR-675-5p
- hsa-miR-625-3p
- hsa-miR-29a-3p
- hsa-miR-29b-3p
- hsa-miR-320b
